Organism: Mus musculus
Source: Alliance of Genome Resources disease annotations
Evidence codes: IEA electronic annotation

Associated genes (1):
- Ndufaf5 (NADH:ubiquinone oxidoreductase complex assembly factor 5): implicated via orthology, IEA based on NDUFAF5 (Hsa)

Disease: nuclear type mitochondrial complex I deficiency 16
A nuclear type mitochondrial complex I deficiency that has material basis in homozygous or compound heterozygous mutation in the NDUFAF5 gene on chromosome 20p12.1.
Identifier: DOID:0112096
Synonyms: MC1DN16; NDUFAF5-RELATED CONDITION
Parent terms: is a autosomal recessive disease; is a nuclear type mitochondrial complex I deficiency
